Compounds and their targets, DGIdb
Organism: Homo sapiens

TERBUTALINE: ADRB2 (agonist; GuideToPharmacology, TEND, TTD, TdgClinicalTrial); ADRB1 (agonist; GuideToPharmacology)
VILANTEROL: ADRB2 (agonist; GuideToPharmacology, TTD, TdgClinicalTrial)
OLODATEROL: ADRB2 (agonist; GuideToPharmacology, TTD, TdgClinicalTrial)
PENBUTOLOL SULFATE: ADRB2 (inhibitor; ChEMBL); ADRB1 (inhibitor; ChEMBL)
PRONETALOL: ADRB2 (inhibitor; ChEMBL); ADRB1 (inhibitor; ChEMBL)
CARTEOLOL HYDROCHLORIDE: ADRB2 (inhibitor; ChEMBL); ADRB1 (inhibitor; ChEMBL); ADRB3 (inhibitor; ChEMBL)
TIMOLOL: ADRB2 (inhibitor; ChEMBL, GuideToPharmacology, TEND, TdgClinicalTrial); ADRB1 (inhibitor; ChEMBL, DTC, GuideToPharmacology, PharmGKB, TEND, TTD, TdgClinicalTrial); CYP2D6 (DTC)
ALPRENOLOL: ADRB2 (inhibitor; DTC, GuideToPharmacology, TEND, TdgClinicalTrial); ADRB1 (DTC, TEND, TdgClinicalTrial)
[3H]DIHYDROALPRENOLOL: ADRB2 (inhibitor; GuideToPharmacology)
BUTOXAMINE: ADRB2 (inhibitor; GuideToPharmacology)
CICLOPROLOL: ADRB2 (inhibitor; GuideToPharmacology); ADRB1 (inhibitor; GuideToPharmacology)
LK 204-545: ADRB2 (inhibitor; GuideToPharmacology); ADRB1 (inhibitor; GuideToPharmacology)
NIP: ADRB2 (inhibitor; GuideToPharmacology); ADRB1 (inhibitor; GuideToPharmacology)
ICI 118551: ADRB2 (inhibitor; GuideToPharmacology); ADRB3 (inhibitor; GuideToPharmacology)
GW-427353: ADRB3 (TTD)
LY-362884: ADRB3 (TTD)
N-5984: ADRB3 (TTD)
YM-430: ADRB3 (TTD)
NIPRADILOL: ADRB3 (TTD)
LY-377604: ADRB3 (TTD)
ASP-3652: ADRB3 (TTD)
EPI-12323 combination therapy: ADRB3 (TTD)
BITOLTEROL: ADRB3 (TTD)
CL-314698: ADRB3 (TTD)
GCR-1087: ADRB3 (TTD)
Laevo-Bambuterol: ADRB3 (TTD)
AZ-40140: ADRB3 (TTD)
CP-114271: ADRB3 (TTD)
L-742791: ADRB3 (TTD)
TALIBEGRON HYDROCHLORIDE: ADRB3 (TTD)
QLT-091568: ADRB3 (TTD)
ZD7114: ADRB3 (TTD)
BMS-196085: ADRB3 (TTD)
CP-331684: ADRB3 (TTD)
MEPINDOLOL: ADRB3 (TTD); ADRB1 (DTC); ADRB2 (DTC)
ONO-2506: ADRB3 (TTD); S100B (TTD)
MN-246: ADRB3 (TdgClinicalTrial)
L-748337: ADRB3 (agonist, inhibitor; GuideToPharmacology)
RAFABEGRON: ADRB3 (agonist; ChEMBL)
AMIBEGRON HYDROCHLORIDE: ADRB3 (agonist; ChEMBL)
